Organism: Homo sapiens
Source: Harmonizome dataset COSMIC Cell Line Gene CNV Profiles
Set type: cell line
Association: gene-cell line associations by copy number variation of gene across cell lines
Measurement: copy number variation by microarray

High copy number (117):
- POLR3F (RNA polymerase III subunit F)
- NAA20 (N-alpha-acetyltransferase 20, NatB catalytic subunit)
- MIR3192 (microRNA 3192)
- SMIM26 (small integral membrane protein 26)
- RBBP9 (RB binding protein 9, serine hydrolase)
- SEC23B (SEC23 homolog B, COPII component)
- BMP2 (bone morphogenetic protein 2)
- DZANK1 (double zinc ribbon and ankyrin repeat domains 1)
- OVOL2 (ovo like zinc finger 2)
- NKX2-2 (NK2 homeobox 2)
- CRNKL1 (crooked neck pre-mRNA splicing factor 1)
- NKX2-4 (NK2 homeobox 4)
- LINC00851 (long independently transcribed non-coding RNA 851)
- LAMP5 (lysosome associated membrane protein 5)
- HAO1 (hydroxyacid oxidase 1)
- TMX4 (thioredoxin related transmembrane protein 4)
- RALGAPA2 (Ral GTPase activating protein catalytic subunit alpha 2)
- FERMT1 (FERM domain containing kindlin 1)
- ESF1 (ESF1 nucleolar pre-rRNA processing protein)
- NDUFAF5 (NADH:ubiquinone oxidoreductase complex assembly factor 5)
- SNAP25 (synaptosome associated protein 25)
- SNX5 (sorting nexin 5)
- XRN2 (5'-3' exoribonuclease 2)
- TRMT6 (tRNA methyltransferase 6 non-catalytic subunit)
- KAT14 (lysine acetyltransferase 14)
- PAK5 (p21 (RAC1) activated kinase 5)
- PET117 (PET117 cytochrome c oxidase chaperone)
- BTBD3 (BTB domain containing 3)
- CHGB (chromogranin B)
- CRLS1 (cardiolipin synthase 1)
- SHLD1 (shieldin complex subunit 1)
- ZNF133 (zinc finger protein 133)
- INSM1 (INSM transcriptional repressor 1)
- SEL1L2 (SEL1L2 adaptor subunit of SYVN1 ubiquitin ligase)
- SNORD17 (small nucleolar RNA, C/D box 17)
- LRRN4 (leucine rich repeat neuronal 4)
- MGME1 (mitochondrial genome maintenance exonuclease 1)
- MCM8 (minichromosome maintenance 8 homologous recombination repair factor)
- PCSK2 (proprotein convertase subtilisin/kexin type 2)
- BFSP1 (beaded filament structural protein 1)
- SNRPB2 (small nuclear ribonucleoprotein polypeptide B2)
- ANKEF1 (ankyrin repeat and EF-hand domain containing 1)
- PLCB1 (phospholipase C beta 1)
- SNAP25-AS1 (SNAP25 antisense RNA 1)
- ISM1-AS1 (ISM1 antisense RNA 1)
- ISM1 (isthmin 1)
- OTOR (otoraplin)
- SPTLC3 (serine palmitoyltransferase long chain base subunit 3)
- TASP1 (taspase 1)
- GGTLC1 (gamma-glutamyltransferase light chain 1)
- CST5 (cystatin D)
- CST2 (cystatin SA)
- CST4 (cystatin S)
- CST9 (cystatin 9)
- CST1 (cystatin SN)
- CST3 (cystatin C)
- CST9L (cystatin 9 like)
- CST8 (cystatin 8)
- CST13P (cystatin 13, pseudogene)
- NXT1 (nuclear transport factor 2 like export factor 1)
- NAPB (NSF attachment protein beta)
- CST11 (cystatin 11)
- CSTL1 (cystatin like 1)
- GZF1 (GDNF inducible zinc finger protein 1)
- LOC100130298 (hCG1816373-like)
- CLVS1 (clavesin 1)
- ASPH (aspartate beta-hydroxylase)
- MIR4470 (microRNA 4470)
- SLC45A4 (solute carrier family 45 member 4)
- DENND3 (DENN domain containing 3)
- PTK2 (protein tyrosine kinase 2)
- DTD1 (D-aminoacyl-tRNA deacylase 1)
- LOC100130264
- LOC100270804
- SCP2D1 (SCP2 sterol binding domain containing 1)
- LINC00652 (long independently transcribed non-coding RNA 652)
- SCP2D1-AS1 (SCP2D1 antisense RNA 1)
- MACROD2-AS1 (MACROD2 antisense RNA 1)
- SLC24A3 (solute carrier family 24 member 3)
- PAX1 (paired box 1)
- RIN2 (Ras and Rab interactor 2)
- JAG1 (jagged canonical Notch ligand 1)
- SLX4IP (SLX4 interacting protein)
- MKKS (MKKS centrosomal shuttling protein)
- PLCB4 (phospholipase C beta 4)
- LOC339593
- FLRT3 (fibronectin leucine rich transmembrane protein 3)
- KIF16B (kinesin family member 16B)
- BANF2 (BANF family member 2)
- RRBP1 (ribosome binding protein 1)
- ACSS1 (acyl-CoA synthetase short chain family member 1)
- APMAP (adipocyte plasma membrane associated protein)
- DSTN (destrin, actin depolymerizing factor)
- VSX1 (visual system homeobox 1)
- FAM182B (family with sequence similarity 182 member B)
- CST7 (cystatin F)
- SYNDIG1 (synapse differentiation inducing 1)
- ABHD12 (abhydrolase domain containing 12, lysophospholipase)
- LOC284798 (uncharacterized LOC284798)
- NANP (N-acetylneuraminic acid phosphatase)
- PYGB (glycogen phosphorylase B)
- ENTPD6 (ectonucleoside triphosphate diphosphohydrolase 6)
- GINS1 (GINS complex subunit 1)
- NINL (ninein like)
- ZNF337 (zinc finger protein 337)
- FLJ33581
- MACROD2 (mono-ADP ribosylhydrolase 2)
- LOC284788 (uncharacterized LOC284788)
- LINC00261 (long independently transcribed non-coding RNA 261)
- SSTR4 (somatostatin receptor 4)
- THBD (thrombomodulin)
- CD93 (CD93 molecule)
- FOXA2 (forkhead box A2)
- LINC00656 (long independently transcribed non-coding RNA 656)
- CHD7 (chromodomain helicase DNA binding protein 7)
- MIR1204 (microRNA 1204)
- PVT1 (Pvt1 oncogene)

Low copy number (12):
- MIR3179-2 (microRNA 3179-2)
- PKD1P1 (polycystin 1, transient receptor potential channel interacting pseudogene 1)
- NOMO3 (NODAL modulator 3)
- MIR3180-3 (microRNA 3180-3)
- GSTT4 (glutathione S-transferase theta 4)
- OR52N5 (olfactory receptor family 52 subfamily N member 5)
- LOC391322 (D-dopachrome tautomerase-like)
- GSTTP2 (glutathione S-transferase theta pseudogene 2)
- GSTT1 (glutathione S-transferase theta 1)
- CES1P1 (carboxylesterase 1 pseudogene 1)
- OR52N1 (olfactory receptor family 52 subfamily N member 1)
- BTNL3 (butyrophilin like 3)

Set: LU-135
A immortal human cell line cell that has the characteristics: Small cell carcinoma, variant type (Cell Line Ontology, CLO_0050030)
